Organism: Bos taurus
Source: Gene Ontology annotations
Aspect: biological process
Evidence codes: IBA biological aspect of ancestor; IEA electronic annotation; ISS sequence or structural similarity

Genes annotated directly (5):
- CARD9 (caspase recruitment domain family member 9): involved in, IEA
- CX3CR1 (C-X3-C motif chemokine receptor 1): involved in, ISS; IEA
- NAPEPLD (N-acyl phosphatidylethanolamine phospholipase D): involved in, IEA; ISS
- NOD2 (nucleotide binding oligomerization domain containing 2): involved in, ISS
- ST6GALNAC1 (ST6 N-acetylgalactosaminide alpha-2,6-sialyltransferase 1): involved in, IBA; IEA

GO term: host-mediated modulation of intestinal microbiota composition
The biological process involved in maintaining the steady-state number of cells within a population of free-living cells such as the bacteria in the gut.
Identifier: GO:0048874
Synonyms: host-mediated regulation of intestinal microbiota composition
Parent terms: is a homeostasis of number of cells; is a host-mediated perturbation of symbiont process
